Lectin-like oxidized LDL receptor (OLR1)
Therapeutic Target Database, clinical trial target

Gene: OLR1
Synonyms: hLOX-1; Oxidized low-density lipoprotein receptor 1; Oxidized low-density lipoprotein receptor; Oxidised low density lipoprotein (Lectin-like) receptor 1; Ox-LDL receptor 1; Lectin-type oxidized LDL receptor 1; Lectin-type oxidized LDL receptor; Lectin-like oxidized low-density lipoprotein receptor-1; Lectin-like oxidized LDL receptor-1; Lectin-like oxidized LDL receptor 1; Lectin-like oxLDL receptor 1; LOX1; LOX-1; CLEC8A; C-type lectin domain family 8 member A
Function: OxLDL is a marker of atherosclerosis that induces vascular endothelial cell activation and dysfunction, resulting in pro-inflammatory responses, pro-oxidative conditions and apoptosis. Its association with oxLDL induces the activation of NF-kappa-B through an increased production of intracellular reactive oxygen and a variety of pro-atherogenic cellular responses including a reduction of nitric oxide (NO) release, monocyte adhesion and apoptosis. In addition to binding oxLDL, it acts as a receptor for the HSP70 protein involved in antigen cross-presentation to naive T-cells in dendritic cells, thereby participating in cell-mediated antigen cross-presentation. Also involved in inflammatory process, by acting as a leukocyte-adhesion molecule at the vascular interface in endotoxin-induced inflammation. Also acts as a receptor for advanced glycation end (AGE) products, activated platelets, monocytes, apoptotic cells and both Gram-negative and Gram-positive bacteria. Receptor that mediates the recognition, internalization and degradation of oxidatively modified low density lipoprotein (oxLDL) by vascular endothelial cells.

Drugs by highest clinical status
Phase 2: MEDI6570
Discontinued in Phase 1: RG7418 (modulator)
